Trim56
Mus musculus, miEAA, miRTarBase mature

microRNAs (8):
mmu-miR-105, mmu-miR-291a-3p, mmu-miR-294-3p, mmu-miR-295-3p, mmu-miR-302a-3p, mmu-miR-302b-3p, mmu-miR-302d-3p, mmu-miR-693-3p
